microRNA set: GUUCUUC
Species: Sus scrofa
Database: miEAA, miRBase Seed family mature

microRNAs (1):
- ssc-miR-22-5p
